Organism: Homo sapiens
Source: miEAA, NPInter mature

microRNAs (4):
hsa-miR-130a-3p, hsa-miR-23a-3p, hsa-miR-23b-3p, hsa-miR-23c

microRNA set: C6orf47-AS1
